Compound: CHELERYTHRINE
Species: Homo sapiens
Database: Probes & Drugs

Targets (52):
- S100B (S100 calcium binding protein B): inhibitor; covalent
- POLB (DNA polymerase beta): biochemical pActivity 4.55
- ALOX12 (arachidonate 12-lipoxygenase, 12S type): biochemical pActivity 4.9
- GMNN (geminin DNA replication inhibitor): biochemical pActivity 5.55
- BAD (BCL2 associated agonist of cell death): biochemical pActivity 4.0
- ATP2A1 (ATPase sarcoplasmic/endoplasmic reticulum Ca2+ transporting 1): biochemical pActivity 4.57
- HPGD (15-hydroxyprostaglandin dehydrogenase): biochemical pActivity 4.6
- CYP2C19 (cytochrome P450 family 2 subfamily C member 19): biochemical pActivity 5.0
- LMNA (lamin A/C): biochemical pActivity 5.52
- MTOR (mechanistic target of rapamycin kinase): cellular pActivity 5.53
- CYP2C9 (cytochrome P450 family 2 subfamily C member 9): biochemical pActivity 4.4
- MAOA (monoamine oxidase A): biochemical pActivity 6.46
- CYP1A2 (cytochrome P450 family 1 subfamily A member 2): biochemical pActivity 5.0
- MEN1 (menin 1): biochemical pActivity 4.65
- PRKACG (protein kinase cAMP-activated catalytic subunit gamma): inhibitor; biochemical pActivity 6.05
- CHRM1 (cholinergic receptor muscarinic 1): biochemical pActivity 4.45
- BCHE (butyrylcholinesterase): biochemical pActivity 5.03
- PRKACA (protein kinase cAMP-activated catalytic subunit alpha): inhibitor; biochemical pActivity 6.05
- PRKAR2B (protein kinase cAMP-dependent type II regulatory subunit beta): inhibitor; biochemical pActivity 6.05
- KMT2A (lysine methyltransferase 2A): biochemical pActivity 4.65
- BLM (BLM RecQ like helicase): biochemical pActivity 5.5
- HSD17B10 (hydroxysteroid 17-beta dehydrogenase 10): biochemical pActivity 4.65
- CYP3A4 (cytochrome P450 family 3 subfamily A member 4): biochemical pActivity 4.5
- MAPK1 (mitogen-activated protein kinase 1): biochemical pActivity 4.7
- MAPT (microtubule associated protein tau): biochemical pActivity 4.85
- TP53 (tumor protein p53): biochemical pActivity 5.1
- ACHE (acetylcholinesterase (Yt blood group)): biochemical pActivity 5.9
- FFP: biochemical pActivity 4.3
- P2RX7 (purinergic receptor P2X 7): allosteric modulator; biochemical pActivity 5.25
- TSHR (thyroid stimulating hormone receptor): biochemical pActivity 4.6
- THPO (thrombopoietin): biochemical pActivity 5.7
- RAC1 (Rac family small GTPase 1): biochemical pActivity 5.16
- USP2 (ubiquitin specific peptidase 2): biochemical pActivity 4.6
- HIF1A (hypoxia inducible factor 1 subunit alpha): biochemical pActivity 4.5
- FBXO3 (F-box protein 3): biochemical pActivity 5.03
- NPSR1 (neuropeptide S receptor 1): biochemical pActivity 4.7
- PRKAR2A (protein kinase cAMP-dependent type II regulatory subunit alpha): inhibitor; biochemical pActivity 6.05
- PRKCA (protein kinase C alpha): biochemical pActivity 6.18
- RORC (RAR related orphan receptor C): biochemical pActivity 5.15
- PRKAR1A (protein kinase cAMP-dependent type I regulatory subunit alpha): inhibitor; biochemical pActivity 6.05
- THRB (thyroid hormone receptor beta): biochemical pActivity 4.15
- CYP2D6 (cytochrome P450 family 2 subfamily D member 6 (gene/pseudogene)): biochemical pActivity 4.6
- PRKCE (protein kinase C epsilon): inhibitor; biochemical pActivity 7.62
- PRKAR1B (protein kinase cAMP-dependent type I regulatory subunit beta): inhibitor; biochemical pActivity 6.05
- PPARG (peroxisome proliferator activated receptor gamma): biochemical pActivity 6.25
- PMP22 (peripheral myelin protein 22): biochemical pActivity 4.67
- LEF: biochemical pActivity 4.6
- NFKB1 (nuclear factor kappa B subunit 1): biochemical pActivity 4.95
- PRKACB (protein kinase cAMP-activated catalytic subunit beta): inhibitor; biochemical pActivity 6.05
- BCL2L1 (BCL2 like 1): biochemical pActivity 4.0
- ALOX15 (arachidonate 15-lipoxygenase): biochemical pActivity 4.7
- ALDH1A1 (aldehyde dehydrogenase 1 family member A1): biochemical pActivity 4.65
